Organism: Homo sapiens
Source: Probes & Drugs

Targets (4):
- ADRA1A (adrenoceptor alpha 1A): biochemical pActivity 5.42
- ADRA2A (adrenoceptor alpha 2A): biochemical pActivity 7.58
- ADRA2B (adrenoceptor alpha 2B): biochemical pActivity 6.3
- ADRA2C (adrenoceptor alpha 2C): biochemical pActivity 6.3

Compound: PD216919
